MTCH2
Homo sapiens, Enrichr library BioPlex 2017

Set type: proteins that physically interact with the named protein or belong to its complex
Resource: http://bioplex.hms.harvard.edu/

Genes (13):
ADGRE5, BCAM, CD44, FAM219B, IMPDH1, LYPD3, PACC1, PVR, SLC1A5, SLC7A1, SPPL2B, VAC14, WNT4
